regulation of epithelial cell differentiation
Rattus norvegicus, Gene Ontology annotations

Any process that modulates the frequency, rate or extent of epithelial cell differentiation.

Identifier: GO:0030856
Parent terms: is a regulation of cell differentiation; is a regulation of multicellular organismal development
Regulates: regulates epithelial cell differentiation
Child terms with annotated genes: negative regulation of epithelial cell differentiation (60); positive regulation of epithelial cell differentiation (81); regulation of polarized epithelial cell differentiation (1); regulation of endothelial cell differentiation (56); regulation of epidermal cell differentiation (68); regulation of stomach neuroendocrine cell differentiation (1); regulation of hepatocyte differentiation (4); regulation of lung ciliated cell differentiation (3); regulation of lung goblet cell differentiation (2); regulation of odontoblast differentiation (11); regulation of lens fiber cell differentiation (10); regulation of intestinal epithelial cell development (1); regulation of pancreatic A cell differentiation (3); regulation of epithelial cell differentiation involved in kidney development (18)
Aspect: biological process
Evidence codes: IEP expression pattern; ISO sequence orthology; TAS traceable author statement

Genes annotated directly (3):
- Shh (sonic hedgehog signaling molecule): involved in, IEP PMID:14651923
- Tgfb3 (transforming growth factor, beta 3): involved in, TAS PMID:12183510
- Eppk1 (epiplakin 1): involved in, ISO

Genes annotated directly: acts upstream of or within, ISO (8):
- Apc (APC regulator of WNT signaling pathway)
- Ascl1 (achaete-scute family bHLH transcription factor 1)
- Ctnnb1 (catenin beta 1)
- Foxj1 (forkhead box J1)
- Prlr (prolactin receptor)
- Stat5a (signal transducer and activator of transcription 5A)
- Stat5b (signal transducer and activator of transcription 5B)
- Xdh (xanthine dehydrogenase)

Further genes annotated to more specific terms (186):
Gdnf, Rhob, Cdkn2b, Nodal, Keap1, Proc, Il1a, Sall1, Rock2, Mir1, Numa1, Sfrp4, Dsg2, Lef1, Zfp800, Ncoa3, Commd5, Bmp6, Errfi1, Dicer1, Krt14, Cops3, Bmp4, Hoxa7, Spry1,
Klf7, Yap1, Dll1, Nfe2l1, Hey1, Pax6, Rfx3, Macroh2a2, Gdf2, Foxc1, Cdkn1c, Foxn1, Dmbt1, Lif, S1pr3, Foxa3, Kdf1, Srsf6, Ceacam1, Plcb1, Grhl1, Zdhhc21, Med1, Zfp36l1, Bad,
Tgfbr1, Smo, Ptch1, Add1, Etv4, Ezh2, Mir7-1, Tnfrsf1a, Mir34a, Msx1, Esrp1, Mir181b2, Wwtr1, Mir204, Mycl, Mir21, Mesp1, Tlr9, Mrtfa, Ptch2, Mycn, Pax8, Vezf1, Pkp1, Trim16,
Prom1, Wnt10b, Dsg1, Cav1, Msx2, Ifng, Mafg, Cdkn1b, Zfp36, Krt15, Alox15b, Nme2, Maff, Mir1a-1, Sox2, Extl3, Pax4, Foxp1, S1pr2, Mir181a-1, Tnf, Vhl, Krt84, Osr1, Cldn5,
Serpine1, Mir181b1, Foxp4, Tbx3, Hey2, Reg3a, Pax2, Mir150, Sprr5, Dsp, Reg3g, Ajap1, Sfn, Hes5, Vdr, Btg1, Erbin, Mir125b2, Cited1, Csf1r, Fgf2, Spred2, Ikbkb, F11r, Spred1,
Foxe3, Rptor, Nkx6-3, Mir181a2, Mir126a, Il1b, Mir125b1, Rock1, Mir99b, Sult2b1, Spred3, Vegfa, Shoc2, Atoh1, Cd24, Atoh8, Prkx, Mmp9, Zeb2, Wnt9b, Tp73, Cd109, Krt36, Cebpb, Hes1,
Il4, Frzb, Zeb1, Mir7-2, Akap11, Wfdc2, Lhx1, Fat4, Id1, Gdf3, Macroh2a1, Prkch, Tp63, Ipo7, Tmem100, Spry2, Ovol3, Acvrl1, Apold1, Foxj2, Dspp, Reg3b, Cdh5, Cyp27b1, Vcl,
Abca12, Sox9, Sgpp1, Gata3, Notch4, Ovol2, Bmp2, Mir200c, Etv2, Jag1, Notch1
